activation of membrane attack complex
Homo sapiens, Gene Ontology annotations

The activation of the membrane attack complex components of the complement cascade which can result in death of a target cell through cytolysis.

Identifier: GO:0001905
Synonyms: activation of MAC; MAC assembly; MAC formation; membrane attack complex assembly; membrane attack complex formation
Parent terms: is a complement activation
Aspect: biological process
Evidence codes: IDA direct assay

Genes annotated directly (2):
- C2 (complement C2): involved in, IDA (part of complement activation, classical pathway) PMID:18204047; IDA PMID:18204047
- CFB (complement factor B): involved in, IDA (part of complement activation, alternative pathway) PMID:30643019
